PAC-1
Homo sapiens, Probes & Drugs

Targets (6):
- CASP3 (caspase 3): activator; biochemical pActivity 5.56; cellular pActivity 6.04
- CASP7 (caspase 7): biochemical pActivity 5.35
- KMT2A (lysine methyltransferase 2A): biochemical pActivity 4.55
- MEN1 (menin 1): biochemical pActivity 4.55
- RECQL (RecQ like helicase): biochemical pActivity 4.65
- RORC (RAR related orphan receptor C): biochemical pActivity 5.48
